# 16740760-TableS2a

Organism: Homo sapiens
Source: Enrichr library GeneSigDB
Set type: gene signatures transcribed from tables of published papers
Resource: https://pubmed.ncbi.nlm.nih.gov/22110038/

Genes (287):
ABL2 ABRAXAS2 AC007969.5 AC008038.1 AC010724.3 AC011737.2 AC013461.1 AC016590.1 AC055876.5 AC068134.10 AC073621.1 AC093376.3 AC100786.1 ACBD5 ADSS2 AGPS AKT1 AKT2 AL162151.1 AL662820.1 ALG13 AOC2 ARF1 ARFGAP2 ARID1A
ASB8 ASXL2 ATF7IP ATG5 ATP11B ATP8B1 AZI2 B4GALT6 BCL2L11 BICD2 C2orf68 CAMK1D CBFA2T2 CCAR2 CCZ1B CD44 CD53 CDADC1 CELF2 CENATAC CERT1 CHST2 CITED2 CPNE3 CSNK1A1
CSTF2T CTDSP2 CTSC CYB561D1 DCUN1D1 DGKA DIABLO DNAJB14 DNAJC7 DPF2 EDEM3 EDF1 EEIG1 EFHC1 EIF4G1 EIF5B ELF1 ELL ENGASE ENPP4 EPC1 ERAP1 ERGIC2 FAM120A FAR1
FAU FCMR FCRL2 FLNA FMNL1 FNIP1 FOLR1 FOXN2 FRMD4B FXR1 GARRE1 GART GAS7 GATD3 GBE1 GCLM GGA2 GLIPR1 GLUD1 GLYR1 GNAS GNB1 GPBP1 GRIPAP1 GSDMD
HMGN4 HSP90AA1 HSP90B1 HSPA13 HYPK IER3IP1 IFNAR2 IFNGR1 IKZF1 IMPACT INO80D INPP5A IQGAP1 ITPKB KBTBD6 KLHL6 KLHL9 KMT5B LILRA2 LIN7C LNPK LRRFIP1 MAGT1 MAN2A1 MAP3K2
MARS1 MASP2 MBNL1 MDM4 MEX3C MLXIP MOB1A MPZL1 MR1 MRPS10 MTCH1 NBN NBPF10 NDUFS1 NFATC1 NISCH NOSIP NRIP1 NSD3 NXT2 OFD1 OGA OXR1 PCMTD1 PDAP1
PDCD4 PDIA3 PHF1 PHF20 PITPNC1 PLSCR1 PML PPP2R5C PPTC7 PRNP PRPF3 PSME4 PTP4A2 PTPN22 PUM1 RAB10 RAB27A RAD21 RAD23B RAD50 RASEF RBM33 RBM4 RBMS1 RING1
RIOK3 RNH1 RO60 RP11-110C15.4 RP11-266J6.1 RP11-285F7.2 RP11-3P17.3 RP11-425L10.1 RP11-738E22.2 RP11-848D3.1 RP11-944L7.2 RP3-477M7.2 RP5-1092A11.4 RPL10AP6 RPL13 RPL13AP5 RPLP2 RPS18 RPS3 RPS4X RPS6KA5 RSF1 SAFB SAMD4B SART1
SATB1 SCAMP1 SCAP SCARB2 SCP2 SEPTIN2 SEPTIN6 SERINC3 SIK3 SIN3A SLC25A40 SMARCC2 SMC3 SNOMBII-202 SNORA7 SNORA70 SNORD22 SNORD33 SNOU13 SNRNP200 SNX16 SP110 SPI1 SRSF4 SRSF6
SSU72 ST3GAL1 STK4 STRN STRN3 SUZ12 TAF15 TAGAP TEFM TENT4A THAP6 TIPRL TM9SF4 TMC8 TMED5 TMED7 TMEM107 RP4-622L5.2 TMEM268 TMEM33 TMEM63A TMOD3 TMPO TMX1 TNFAIP2
TNKS TNKS2 TNNI3K TOX4 TPM4 TRAF7 TRIM38 TRIM56 TSPAN31 TTC33 TTF1 TUG1 U6 UBE2W USP1 USP36 USP42 USP7 VTA1 WDR33 WDR41 WIPF2 YEATS4 ZC3H7A ZDHHC5
ZER1 ZFAND3 ZNF148 ZNF274 ZNF398 ZNF493 ZNF562 ZNF638 ZNF641 ZNF791 ZNF90 ZYG11B

Study: PMID:16740760
